microRNA set: stem cell fate specification
Species: Homo sapiens
Database: miEAA, miRPathDB GO Biological process mature

microRNAs (1):
hsa-miR-4691-5p
